# PC(20:0/16:1(9Z))

Organism: Homo sapiens
Source: Harmonizome dataset HMDB Metabolites of Enzymes
Set type: metabolite
Association: protein-metabolite associations by manual literature curation
Measurement: association by literature curation

Genes (77):
- PLA2G5 (phospholipase A2 group V)
- ATP8A2 (ATPase phospholipid transporting 8A2)
- PLA2G6 (phospholipase A2 group VI)
- PLA2G4C (phospholipase A2 group IVC)
- CHKA (choline kinase alpha)
- PLA2G4F (phospholipase A2 group IVF)
- ATP8B4 (ATPase phospholipid transporting 8B4 (putative))
- PCYT1B (phosphate cytidylyltransferase 1B, choline)
- ARFGAP1 (ARF GTPase activating protein 1)
- PLA2G4A (phospholipase A2 group IVA)
- PLA2G12A (phospholipase A2 group XIIA)
- LRAT (lecithin retinol acyltransferase)
- SGMS2 (sphingomyelin synthase 2)
- ATP11C (ATPase phospholipid transporting 11C (ATP11C blood group))
- PLA2G4E (phospholipase A2 group IVE)
- CEPT1 (choline/ethanolamine phosphotransferase 1)
- PLB1 (phospholipase B1)
- PNPLA6 (patatin like domain 6, lysophospholipase)
- PTDSS1 (phosphatidylserine synthase 1)
- PEBP1 (phosphatidylethanolamine binding protein 1)
- ATP9A (ATPase phospholipid transporting 9A)
- PLCD3 (phospholipase C delta 3)
- APOA5 (apolipoprotein A5)
- PEMT (phosphatidylethanolamine N-methyltransferase)
- PLA2G2E (phospholipase A2 group IIE)
- PLA2G1B (phospholipase A2 group IB)
- ATP8A1 (ATPase phospholipid transporting 8A1)
- PLA2G4D (phospholipase A2 group IVD)
- PLD4 (phospholipase D family member 4)
- PITPNA (phosphatidylinositol transfer protein alpha)
- ATP8B1 (ATPase phospholipid transporting 8B1)
- LYPLA1 (lysophospholipase 1)
- PLA2G12B (phospholipase A2 group XIIB)
- PLD3 (phospholipase D family member 3)
- ATP10A (ATPase phospholipid transporting 10A (putative))
- SGMS1 (sphingomyelin synthase 1)
- PLA2G2C (phospholipase A2 group IIC)
- LCAT (lecithin-cholesterol acyltransferase)
- SCGB1A1 (secretoglobin family 1A member 1)
- LPCAT3 (lysophosphatidylcholine acyltransferase 3)
- LYPLA2 (lysophospholipase 2)
- PLA2G4B (phospholipase A2 group IVB)
- CLC (Charcot-Leyden crystal galectin)
- PLSCR5 (phospholipid scramblase family member 5)
- PITPNM2 (phosphatidylinositol transfer protein membrane associated 2)
- PLA2G15 (phospholipase A2 group XV)
- MOGAT2 (monoacylglycerol O-acyltransferase 2)
- PLA2G2A (phospholipase A2 group IIA)
- PLA2G2D (phospholipase A2 group IID)
- PITPNM1 (phosphatidylinositol transfer protein membrane associated 1)
- ATP11B (ATPase phospholipid transporting 11B (putative))
- PEBP4 (phosphatidylethanolamine binding protein 4)
- ATP10D (ATPase phospholipid transporting 10D (putative))
- PLA2G3 (phospholipase A2 group III)
- PITPNB (phosphatidylinositol transfer protein beta)
- PLSCR4 (phospholipid scramblase 4)
- ABCB4 (ATP binding cassette subfamily B member 4)
- PLD1 (phospholipase D1)
- PLD6 (phospholipase D family member 6)
- PCTP (phosphatidylcholine transfer protein)
- PITPNM3 (PITPNM family member 3)
- PLSCR3 (phospholipid scramblase 3)
- LPCAT1 (lysophosphatidylcholine acyltransferase 1)
- ATP8B3 (ATPase phospholipid transporting 8B3)
- PLA2G10 (phospholipase A2 group X)
- CHPT1 (choline phosphotransferase 1)
- LPCAT2 (lysophosphatidylcholine acyltransferase 2)
- ATP11A (ATPase phospholipid transporting 11A)
- PLD2 (phospholipase D2)
- PLTP (phospholipid transfer protein)
- PLSCR2 (phospholipid scramblase 2)
- PCYT1A (phosphate cytidylyltransferase 1A, choline)
- ATP8B2 (ATPase phospholipid transporting 8B2)
- PLA2G2F (phospholipase A2 group IIF)
- ATP10B (ATPase phospholipid transporting 10B (putative))
- BDH1 (3-hydroxybutyrate dehydrogenase 1)
- PLSCR1 (phospholipid scramblase 1)

Link: http://www.hmdb.ca/metabolites/HMDB08266
